Transcription factor: NPAS2 (neuronal PAS domain protein 2)
Species: Homo sapiens
Database: ChEA3 tissue library, fibroblast
Content: genes co-expressed with the factor in samples of this tissue

Co-expressed genes (300):
ACCS, CAMK2A, RAB6D, FIMP1, ART4, ADAM3A, DNAJC8P1, TEKT3, P4HA3, SNTG1, ZNF579, CHCHD2P6, HBG1, FBXL12, RP11-467I20.3, PCMTD1, RPL13AP17, AP000281.1, MTMR1, RP11-254G11.1, THTPA, CTC-543D15.1, ZC3H15, CCT6B, FAM221B,
RPL31P11, CHFR, RASGRF2, TRAF3, POU5F2, D2HGDH, SPINK1, RP11-367E12.4, PEX14, MINAR2, RCOR1, RP11-302I18.1, RPP14, GTPBP8, RHEX, MUC12, PLA2G7, PRND, MARK4, SEPTIN9, NDST3, RP9, GBP6, DZANK1, PRDM6,
WSCD2, PTGDR2, CTB-50L17.14, CD40LG, GUSBP2, CUX1, DENND5B, AIDA, CNTNAP1, CAPN10, SPIRE2, RUNX1, ITGAL, NOS3, BCL9L, AC000095.12, OSMR, RPL10P3, DMBX1, TAF7L, AKAP5, AK7, BOK, CXCL1, CSNK2A1,
DYNLL2, PAPPA, SRRM4, BGN, MEPCE, TPCN1, RP5-1099D15.1, SLC9A1, CXCL6, IL17RA, TNS1, PPM1F, WIZ, GLIS3, C2orf76, GP1BB, FBXL7, MICAL2, C22orf46P, NAV1, C3, TRIM8, SH3PXD2A, BRAP, SH2D4A,
TRMT10B, KIZ, DAAM2, RP11-64B16.2, PATL1, TSTD2, IL6, ITGA1, AVEN, BRD4, CAMTA2, FBLIM1, SEPSECS, TNPO2, RSPH3, BAHCC1, ECE1, NFKB1, PLXND1, QTMAN, RP11-586D19.1, KLC3, NUDT22, COL1A1, ALDH3A2,
IKBKB, TNIP1, ZFAND3, GRM6, VASP, RAB5B, FAABTP, HOXA4, RIN3, RPSAP26, THBS2, MYH13, RPL21P119, PHC2, AREL1, MAP4, CCL2, MYADM, ENG, RAI1, CLIP3, ABL1, ZBTB7A, CTIF, LAMC1,
NRIP2, PEAK1, EPN1, PALM2AKAP2, TEAD3, COL16A1, MLXIP, BMP1, DENND2B, NFIC, KLHL29, RAPH1, FLG2, DRAM1, ADGRA2, NCOA6, RERE, AC138969.4, SLC7A6, KIRREL1, CSF1, TNS3, ERN1, BASP1, MNT,
SPRED2, PACS1, EFHB, PPP1R18, PODN, MRC2, AEBP1, SEC16A, EVC, OPRM1, ATN1, KCTD18, NOA1, IDS, DVL3, ZNF865, MEF2D, PML, SIRPA, EGFR, NCOR2, RIPOR1, HSPG2, SRC, TP53I11,
FMNL3, AP2A2, CREB3L1, SLC6A9, VDR, GLIS2, SAMD4A, ADGRD1, PALMD, KDM6B, BRPF3, SYNPO, STC2, LRP1, ERAP1, CLEC1A, LOXL2, HDAC7, TNRC18, PARVA, PPARD, BOC, ZNF469, ITGB3, CEMIP,
AKIRIN2, PTPN21, DLGAP4, CREBL2, ZSWIM4, TEDDM1, MYL9, LRP10, ALDH1L2, ADAMTS12, COL5A1, CHD3, TGFBR2, PLOD1, CCN1, PDGFRB, CACNA1C, SYDE1, ZMIZ2, MLLT1, SORBS3, EXT1, CARM1LP, PTPRM, ELF4,
TMEM131, MOCOS, SPRED3, LMCD1, VEGFA, CDCP1, TFE3, ZNF765, NDST1, TMEM184B, MEGF6, MXRA7, KANK2, SBNO2, SVEP1, FNDC3B, MAP7D1, CRTC1, TGOLN2, ZYX, TLR4, GSK3B, SRCAP, DAB2IP, ADM2,
ATP2A2, BCL6, STIM1, MARF1, AFAP1, MXRA5, SKI, MASP1, KCNMB1, IGFBP4, ARHGEF2, SOX6, WWTR1, SPOCK1, H6PD, IL1R1, LOXL1, LTBP3, PLBD2, EPAS1, TAB2, ARHGAP23, SSC5D, RARA, SIK3
